Gene list: L-amino acid transport
Species: Homo sapiens
Database: Harmonizome dataset GO Biological Process Annotations 2025
Description: The directed movement of L-enantiomer amino acids into, out of or within a cell, or between cells, by means of some agent such as a transporter or pore. (Gene Ontology, GO_0015807)
Link: http://amigo.geneontology.org/amigo/term/GO:0015807
Set type: biological process
Association: gene-biological process associations from curated gene annotations
Measurement: association by literature curation

Genes (31):
CTNS, LLGL2, SFXN1, SLC17A6, SLC17A8, SLC1A1, SLC1A3, SLC1A4, SLC22A2, SLC36A1, SLC36A2, SLC36A3, SLC36A4, SLC38A1, SLC38A2, SLC38A3, SLC38A5, SLC3A2, SLC43A1, SLC43A2, SLC47A1, SLC6A15, SLC6A17, SLC7A1, SLC7A11,
SLC7A2, SLC7A5, SLC7A6, SLC7A7, SLC7A8, SLC7A9
